Organism: Homo sapiens
Source: Harmonizome dataset GO Biological Process Annotations 2015
Set type: biological process

Genes (59):
ADA, ADK, ADSL, ADSS1, ADSS2, AK1, AK2, AK3, AK5, AK9, ALDOA, AMPD1, AMPD2, AMPD3, APRT, ATIC, ATP5F1A, ATP5F1B, ATP5F1C, ATP5F1D, ATP5F1E, ATP5MC1, ATP5MC2, ATP5MC3, ATP5ME,
ATP5MF, ATP5MG, ATP5MGL, ATP5PB, ATP5PD, ATP5PF, ATP5PO, ATP6V0A1, ATP6V0A2, ATP6V0A4, CHCHD10, DMAC2L, GART, GMPS, HPRT1, IMPDH1, IMPDH2, LDHC, MT-ATP6, MT-ATP8, NIPSNAP2, PAICS, PFAS, PKLR, PPAT,
PRKAG2, PRPS2, PRTFDC1, SLC25A13, STOML2, SURF1, TCIRG1, TGFB1, VPS9D1

Gene list: purine ribonucleoside monophosphate biosynthetic process
The chemical reactions and pathways resulting in the formation of purine ribonucleoside monophosphate, a compound consisting of a purine base linked to a ribose sugar esterified with phosphate on the sugar. (Gene Ontology, GO_0009168)
Link: http://amigo.geneontology.org/amigo/term/GO:0009168
